Gene set: G09197ZW
Species: Homo sapiens
Database: Enrichr library GlyGen Glycosylated Proteins 2022
Set type: proteins carrying a glycan
Resource: https://www.glygen.org/

Genes (12):
BGN COL12A1 COL6A2 FBN1 FN1 HSPG2 JCHAIN LAMP1 LAMP2 LRP1 PDIA2 THBS1
